Gene list: Atkin syndrome
Species: Homo sapiens
Database: Enrichr library Rare Diseases AutoRIF Gene Lists
Set type: genes associated with a disease
Resource: https://amp.pharm.mssm.edu/geneshot/

Genes (43):
MAL, IGF2, ACTB, ACTG1, DGCR8, PTCH1, POMC, SELL, DLX1, PAX9, CAPS, CGA, COL4A3, COL4A5, HBA1, MEF2C, ARC, CTNNB1, PTEN, C3, TRIO, SRI, COL4A1, COL4A4, CRP,
KRAS, AMH, FRY, ICAM1, NUMB, IL6, DROSHA, NUCLEOLIN, CAPZB, DLX2, SHBG, NF1, CDKN1C, BRAF, TNF, ABO, COL4A6, BSG
